# Charcot-Marie-Tooth disease axonal type 2N

Organism: Caenorhabditis elegans
Source: Alliance of Genome Resources disease annotations
Evidence codes: IEA electronic annotation

A Charcot-Marie-Tooth disease type 2 that has material basis in heterozygous mutation in the AARS gene on chromosome 16q21.

Associated genes (1):
- aars-2 (Alanine--tRNA ligase, cytoplasmic): implicated via orthology, IEA based on AARS1 (Hsa)

Identifier: DOID:0110177
Synonyms: autosomal dominant Charcot-Marie-Tooth disease type 2N; axonal Charcot-Marie-Tooth disease, autosomal dominant, type 2N; axonal Charcot-Marie-Tooth neuropathy, type 2N; CMT2N
Parent terms: is a Charcot-Marie-Tooth disease type 2; is a autosomal dominant disease
